Compounds and their targets, DrugCentral
Organism: Escherichia coli (strain K12)
Each line gives the genes, then the name.

2-amino-4-hydroxy-6-hydroxymethyldihydropteridine pyrophosphokinase (folK; pKd 4.75; kinase) -> thioguanine
Bacterial penicillin-binding protein (mrcA|mrcB|dacC|mrdA|ftsI|dacA|dacB; inhibitor; mechanism of action; enzyme) -> ticarcillin
Thymidine phosphorylase (deoA; pIC50 7.7; enzyme) -> tipiracil
Enoyl-[acyl-carrier-protein] reductase [NADH] FabI (fabI; inhibitor; mechanism of action; pIC50 6.37; enzyme) -> triclosan
Dihydrofolate reductase (folA; inhibitor; mechanism of action; pIC50 5.57; enzyme) -> trimethoprim
Dihydrofolate reductase (folA; pIC50 8; enzyme) -> trimetrexate
DNA gyrase (gyrA|gyrB; inhibitor; mechanism of action; enzyme) -> trovafloxacin
Topoisomerase IV (parC|parE; inhibitor; mechanism of action; enzyme) -> trovafloxacin
UDP-N-acetylglucosamine--N-acetylmuramyl-(pentapeptide) pyrophosphoryl-undecaprenol N-acetylglucosamine transferase (murG; pIC50 5; enzyme) -> vancomycin
Farnesyl diphosphate synthase (ispA; pIC50 5.96; enzyme) -> zoledronic acid
